Organism: Homo sapiens
Source: Harmonizome dataset DGIdb Drug Targets 2026
Set type: drug
Association: protein-drug associations by data aggregation and curation
Measurement: association by data aggregation

Genes (37):
- FASTKD3 (FASTK mitochondrial RNA regulator 3)
- DUX1 (double homeobox 1)
- ATP2C1 (ATPase secretory pathway Ca2+ transporting 1)
- ATP5F1D (ATP synthase F1 subunit delta)
- MTRR (5-methyltetrahydrofolate-homocysteine methyltransferase reductase)
- MT-ND1 (mitochondrially encoded NADH dehydrogenase 1)
- KCNK3 (potassium two pore domain channel subfamily K member 3)
- KCNK2 (potassium two pore domain channel subfamily K member 2)
- KCNK18 (potassium two pore domain channel subfamily K member 18)
- KCNA1 (potassium voltage-gated channel subfamily A member 1)
- CACNA1S (calcium voltage-gated channel subunit alpha1 S)
- GLRA1 (glycine receptor alpha 1)
- CYP2E1 (cytochrome P450 family 2 subfamily E member 1)
- KCNK9 (potassium two pore domain channel subfamily K member 9)
- KCNK10 (potassium two pore domain channel subfamily K member 10)
- GLRB (glycine receptor beta)
- KCNE1 (potassium voltage-gated channel subfamily E regulatory subunit 1)
- GRIA1 (glutamate ionotropic receptor AMPA type subunit 1)
- RYR1 (ryanodine receptor 1)
- GSTP1 (glutathione S-transferase pi 1)
- GRIN2B (glutamate ionotropic receptor NMDA type subunit 2B)
- GABRA2 (gamma-aminobutyric acid type A receptor subunit alpha2)
- GABRA1 (gamma-aminobutyric acid type A receptor subunit alpha1)
- GABRQ (gamma-aminobutyric acid type A receptor subunit theta)
- GABRG1 (gamma-aminobutyric acid type A receptor subunit gamma1)
- GABRE (gamma-aminobutyric acid type A receptor subunit epsilon)
- GABRD (gamma-aminobutyric acid type A receptor subunit delta)
- GABRB3 (gamma-aminobutyric acid type A receptor subunit beta3)
- GABRB1 (gamma-aminobutyric acid type A receptor subunit beta1)
- GABRG2 (gamma-aminobutyric acid type A receptor subunit gamma2)
- GABRP (gamma-aminobutyric acid type A receptor subunit pi)
- GABRB2 (gamma-aminobutyric acid type A receptor subunit beta2)
- GABRG3 (gamma-aminobutyric acid type A receptor subunit gamma3)
- GABRA4 (gamma-aminobutyric acid type A receptor subunit alpha4)
- GABRA6 (gamma-aminobutyric acid type A receptor subunit alpha6)
- GABRA3 (gamma-aminobutyric acid type A receptor subunit alpha3)
- GABRA5 (gamma-aminobutyric acid type A receptor subunit alpha5)

Gene set: SEVOFLURANE
An ether compound having fluoromethyl and 1,1,1,3,3,3-hexafluoroisopropyl as the two alkyl groups. (Chemical Entities of Biological Interest Ontology, CHEBI_9130)
Link: https://dgidb.org/results?searchType=drug&searchTerms=SEVOFLURANE
